# GGGUCUU

Organism: Sus scrofa
Source: miEAA, miRBase Seed family mature

microRNAs (1):
ssc-miR-193a-5p
